# snRNA-activating protein complex

Organism: Bos taurus
Source: Gene Ontology annotations
Aspect: cellular component
Evidence codes: IBA biological aspect of ancestor; IEA electronic annotation

A protein complex that recognizes the proximal sequence element of RNA polymerase II and III snRNA promoters.

Genes annotated directly (3):
- SNAPC3 (small nuclear RNA activating complex polypeptide 3): part of, IEA; IBA
- SNAPC4 (small nuclear RNA activating complex polypeptide 4): part of, IBA; IEA
- SNAPC5 (small nuclear RNA activating complex polypeptide 5): part of, IEA

Identifier: GO:0019185
Synonyms: SNAPc
Parent terms: is a transcription regulator complex
